# Ankylosis Of The Elbow Joint

Organism: Homo sapiens
Source: Harmonizome dataset DisGeNET Gene-Disease Associations
Set type: disease
Association: gene-disease associations curated from genetic association studies
Measurement: genetic association by data aggregation from genome-wide association and other genetic association studies

Genes (7):
- FGFR1 (fibroblast growth factor receptor 1)
- FGFR2 (fibroblast growth factor receptor 2)
- GDF5 (growth differentiation factor 5)
- MUSK (muscle associated receptor tyrosine kinase)
- NOG (noggin)
- PTDSS1 (phosphatidylserine synthase 1)
- WNT7A (Wnt family member 7A)

Link: https://www.disgenet.org/browser/0/1/0/C0409477
